Organism: Homo sapiens
Source: DISEASES (Jensen lab), knowledge channel; confidence from 1 to 5

Genes annotated directly: confidence 5, MedlinePlus (5):
CALR JAK2 MPL TET2 THPO

Term: essential thrombocythemia
A myeloproliferative neoplasm that is characterized by sustained thrombocytosis in the blood, increased numbers of large, mature megakaryocytes in the bone marrow, and episodes of thrombosis and/or hemorrhage and that results in the overproduction of platelets.
Identifier: DOID:2224
Synonyms: autosomal dominant thrombocytoses; autosomal dominant thrombocytosis; essential thrombocythaemia; Essential Thrombocythemias; familial thrombocytosis; Hemorrhagic Thrombocythemia
Parent terms: is a myeloproliferative neoplasm; is a thrombocytosis
